Organism: Danio rerio
Source: Alliance of Genome Resources disease annotations
Evidence codes: IEA electronic annotation; TAS traceable author statement

Associated genes (11):
- arid1aa (AT-rich interaction domain 1Aa): implicated via orthology, IEA based on Arid1a (Mmu)
- arid1ab (AT-rich interaction domain 1Ab): implicated via orthology, IEA based on Arid1a (Mmu)
- arid1b (AT-rich interaction domain 1B): implicated via orthology, IEA based on ARID1B (Hsa)
- bicra (BRD4 interacting chromatin remodeling complex associated protein): implicated via orthology, IEA based on Bicra (Dme)
- phf10 (PHD finger protein 10): implicated via orthology, IEA based on e(y)3 (Dme)
- smarcc1b (SWI/SNF related BAF chromatin remodeling complex subunit C1b): implicated via orthology, IEA based on mor (Dme)
- smarcc2 (SWI/SNF related BAF chromatin remodeling complex subunit C2): implicated via orthology, IEA based on mor (Dme)
- smarcd1 (SWI/SNF related BAF chromatin remodeling complex subunit D1): implicated via orthology, IEA based on Bap60 (Dme)
- smarcd3a (SWI/SNF related BAF chromatin remodeling complex subunit D3a): implicated via orthology, IEA based on Bap60 (Dme)
- smarcd3b (SWI/SNF related BAF chromatin remodeling complex subunit D3b): implicated via orthology, IEA based on Bap60 (Dme)
- sox11a (SRY-box transcription factor 11a): implicated, TAS (ihb607) PMID:33061816

Further genes annotated to more specific terms (11):
- arid2 (AT-rich interaction domain 2)
- dpf2 (double PHD fingers 2)
- dpf2l (D4, zinc and double PHD fingers family 2, like)
- si:ch211-168d23.3 (si:ch211-168d23.3)
- smarca4a (SWI/SNF related BAF chromatin remodeling complex subunit ATPase 4a)
- smarcb1a (SWI/SNF related BAF chromatin remodeling complex subunit B1a)
- smarcb1b (SWI/SNF related BAF chromatin remodeling complex subunit B1b)
- smarce1 (SWI/SNF related BAF chromatin remodeling complex subunit E1)
- sox11b (SRY-box transcription factor 11b)
- sox4a (SRY-box transcription factor 4a)
- sox4b (SRY-box transcription factor 4b)

Disease: Coffin-Siris syndrome
An autosomal dominant intellectual developmental disorder that is characterized by mental retardation associated with coarse facial features, hypertrichosis, sparse scalp hair, and hypoplastic or absent fifth fingernails or toenails.
Identifier: DOID:1925
Synonyms: Coffin Siris/intellectual disability; CSS; dwarfism-onychodysplasia; fifth digit syndrome; short stature-onychodysplasia
Parent terms: is a autosomal dominant intellectual developmental disorder; is a syndrome; is a hypertrichosis; is a Facies; is a Congenital Hand Deformities; is a Micrognathism; is a Multiple Abnormalities
Child terms with annotated genes: Coffin-Siris syndrome 1 (3); Coffin-Siris syndrome 2 (3); Coffin-Siris syndrome 3 (2); Coffin-Siris syndrome 4 (1); Coffin-Siris syndrome 9 (2); Coffin-Siris syndrome 6 (1); Coffin-Siris syndrome 8 (1); Coffin-Siris syndrome 5 (1); Coffin-Siris syndrome 7 (2); Coffin-Siris syndrome 12 (2); Coffin-Siris syndrome 10 (2); Coffin-Siris syndrome 11 (1)
